# behavioral response to formalin induced pain

Organism: Canis lupus familiaris
Source: Gene Ontology annotations
Aspect: biological process
Evidence codes: IEA electronic annotation

Any process that results in a change in the behaviour of an organism as a result of a formalin pain stimulus.

Genes annotated directly (1):
- SCN11A (sodium voltage-gated channel alpha subunit 11): involved in, IEA

Identifier: GO:0061368
Parent terms: is a behavioral response to chemical pain
